GO term: arginine-tRNA ligase activity
Species: Gallus gallus
Database: Gene Ontology annotations
Description: Catalysis of the reaction: ATP + L-arginine + tRNA(Arg) = AMP + diphosphate + L-arginyl-tRNA(Arg).
Identifier: GO:0004814
Synonyms: arginyl-tRNA synthetase activity
Parent terms: is a aminoacyl-tRNA ligase activity
Aspect: molecular function
Evidence codes: IBA biological aspect of ancestor; IEA electronic annotation; ISS sequence or structural similarity

Genes annotated directly (3):
- DALRD3 (DALR anticodon binding domain containing 3): enables, IEA
- RARS (arginyl-tRNA synthetase): enables, IEA; IBA; ISS
- RARS2 (arginyl-tRNA synthetase 2, mitochondrial): enables, IEA; IBA
